GO term: selenocysteine insertion sequence binding
Species: Bos taurus
Database: Gene Ontology annotations
Description: Binding to a selenocysteine insertion sequence (SECIS), a regulatory sequence within mRNA which directs incorporation of a selenocysteine at a stop codon (UGA) during translation.
Identifier: GO:0035368
Synonyms: SECIS binding
Parent terms: is a mRNA binding
Aspect: molecular function
Evidence codes: IEA electronic annotation

Genes annotated directly (3):
- EEFSEC (eukaryotic elongation factor, selenocysteine-tRNA specific): enables, IEA
- SECISBP2 (SECIS binding protein 2): enables, IEA
- SECISBP2L (SECIS binding protein 2 like): enables, IEA
